Organism: Homo sapiens
Source: GenCC gene-disease validity submissions

Genes (1):
- INSR (insulin receptor): strong (autosomal recessive, Genomics England PanelApp); strong (autosomal recessive, Labcorp Genetics (formerly Invitae)) PMID:12023989 PMID:26160152; supportive (autosomal recessive, Orphanet) PMID:12023989; definitive (autosomal recessive, G2P) PMID:7815442 PMID:8105179; 2 more

Disease: Donohue syndrome
Identifier: MONDO:0009517
